# pharyngeal pouch 3

Organism: Danio rerio
Source: Alliance of Genome Resources curated wild-type expression
Aspect: zebrafish anatomy

Genes expressed here (14):
- alcama (activated leukocyte cell adhesion molecule a): (Pharyngula:Prim-25, immunohistochemistry) PMID:16871626; (Pharyngula:Prim-25, immunohistochemistry) PMID:32061871; 5 more
- col14a1a (collagen, type XIV, alpha 1a): (Pharyngula:Prim-5, RNA in situ) PMID:23325806; (Pharyngula:Prim-5, immunohistochemistry) PMID:23325806
- dkk1b (dickkopf WNT signaling pathway inhibitor 1b): (Pharyngula:Prim-15, RNA in situ) PMID:25058015; (Pharyngula:Prim-5, RNA in situ) PMID:25058015
- dlx2a (distal-less homeobox 2a): (Pharyngula:Prim-25, RNA in situ) PMID:32061871
- edn1 (endothelin 1): (Pharyngula:Prim-5, RNA in situ) PMID:10934026; (Hatching:Long-pec, RNA in situ) PMID:10934026; 4 more
- fgf3 (fibroblast growth factor 3): (Pharyngula:Prim-5, RNA in situ) PMID:12702667; (Pharyngula:Prim-5, RNA in situ) PMID:14651935; 3 more
- gata3 (GATA binding protein 3): (Larval:Protruding-mouth, RNA in situ) PMID:23720234
- hoxa3a (homeobox A3a): (Larval:Protruding-mouth, RNA in situ) PMID:20498049
- hoxb3a (homeobox B3a): (Larval:Protruding-mouth, RNA in situ) PMID:20498049
- nkx2-3 (NK2 homeobox 3): (Hatching:Long-pec, RNA in situ) PMID:25058015; (Hatching:Long-pec, RNA in situ) PMID:29353058; 7 more
- nkx2.7 (NK2 transcription factor related 7): (Pharyngula:Prim-25, RNA in situ) PMID:32061871
- pax1a (paired box 1a): (Larval:Day 4, RNA in situ) PMID:32061871; (Larval:Protruding-mouth, RNA in situ) PMID:32061871; 3 more
- pax1b (paired box 1b): (Pharyngula:Prim-5, RNA in situ) PMID:32061871; (Larval:Day 4, RNA in situ) PMID:32061871; 3 more
- tbx1 (T-box transcription factor 1): (Pharyngula:Prim-25, RNA in situ) PMID:32061871

Identifier: ZFA:0001131
Synonyms: pharyngeal pouches 3
Parent terms: is a pharyngeal pouches 2-6
